Organism: Homo sapiens
Source: Harmonizome dataset GeneRIF Biological Term Annotations
Set type: biological term
Association: gene-biological term associations from literature-supported statements describing functions of genes
Measurement: association by literature curation

Genes (17):
DKK1 ASCC3 XRCC1 KEAP1 AKT1 ALKBH3 F3 MGMT NBN ATM F13A1 TOP2A F13B IDE PTEN CUL3 PNKP

Gene list: alkylation
